Gene list: nucleoplasm
Species: Homo sapiens
Database: Harmonizome dataset COMPARTMENTS Curated Protein Localization Evidence Scores
Description: That part of the nuclear content other than the chromosomes or the nucleolus. (Gene Ontology, GO_0005654)
Set type: cellular component
Association: protein-cellular component associations by integrating evidence from manual literature curation
Measurement: association by literature curation

Genes (1545):
NSRP1 OIP5 DAG1 NACC1 DUX4L6 PHAX SAP30 MCL1 TGS1 ANKS1B PAXIP1 MGA XRCC6 BACC1 ELP4 ELP3 ASXL2 HIRA MMS19 EAF1 EAF2 FOXF2 RDM1 MEAF6 WDR12
NXF2B ZFHX3 TRIM8 NFYC NFYB NFYA SKIL AEN ERCC6 GTF2H3 GTF2H2 GTF2H1 GTF2H4 NCOA6 FANCG FANCE FANCC FANCB FANCA FANCM FANCL AFF4 AFF2 PHF20 RPAIN
RPAP2 INSM1 TP63 CRNKL1 SUPT5H PPID TDP2 RBM27 RBM25 MLXIPL SRSF10 HNRNPR MKNK2 SUPT4H1 EED SGF29 RELA TEX10 PATL1 GPS2 WBP4 MORF4 NBN DIS3 AEBP2
CTCF OGT FOXE3 SKI ATRX SNAPC4 APBB1 WDR5 WDR4 PSKH1 CBX4 ERCC2 ERCC3 CASP8AP2 HNRNPK HNRNPF TADA1 TADA3 HIPK2 GAR1 AHCTF1 POLR3F POLR3G POLR3D POLR3E
POLR3B POLR3C POLR3A POLR3H URI1 EEF1G FEN1 SCX REST PHF21A VPS25 MTREX HSPA1B HSPA1A ELP1 DKC1 GCOM1 MEN1 TADA2A DSCC1 RB1 GATAD2A SPOP SYNE1 SYNE2
DAPK3 HDAC1 HDAC3 HDAC2 HDAC5 HDAC6 HDAC9 HDAC8 HDAC11 HDAC10 ZC3H14 SMAD3 PLRG1 TCEA2 LEO1 PNN CHFR MECOM CDC5L SBDS PAGR1 BRD8 BRD1 SRRM1 SRRM2
MAU2 CSNK1A1 MAGEA2B NPAT LMNA COIL SPTBN4 RPA1 RPA2 RREB1 NMD3 MSL2 POLDIP3 SAP130 MORC3 NEK6 PYHIN1 SARNP JMJD6 TBPL1 NDUFA13 CLK2 CLK3 ZNF473 TRRAP
TAF7 TAF6 TAF5 TAF4 TAF3 TAF2 TAF1 TAF9 FIGLA PRPF3 PRPF6 PCF11 SMNDC1 TRIM27 TRIM22 PSPC1 WDFY3 NOC2L IFI16 USP22 SP100 DDX1 ZNF217 NIFK DDX39B
ACTB SUPT7L PIN1 ZBTB1 MED30 CASC3 GEMIN7 RAD1 ZC3H8 GCM1 MED23 RPRD1A RPRD1B NONO ANKRD2 TIMM50 MSL3 CCNH PIAS2 GEMIN6 GEMIN4 GEMIN5 MCRS1 EIF3E NXF1
NXF2 NXF3 USPL1 CSTF2 SYMPK CDC14B SETD1A SETD1B HNRNPH1 HNRNPH2 WRN RPRD2 KLHL20 CREB3 NUDT21 LAS1L RBM15B YEATS4 NELFB NELFA NELFE XPO1 XPOT GIT2 MSL1
DPY30 TAF5L MED1 MED4 MED8 TCF3 PITX2 TOPORS KAT2B KAT2A NFE2 CIRSR PRPF19 POLR1C ELL3 ELL2 SET TP53 TOP2B TOP2A DGKQ DHX33 EZH1 EZH2 PHB1
KANSL3 KANSL2 KANSL1 RBM39 TP53INP1 TP53INP2 RAD51 CORO2A STK38 PHF5A SNF8 BRPF3 BRPF1 SP3 MYO1C WRAP53 CHD4 CHD6 CHD8 CDC73 BRF1 CDK12 CDK13 DDX20 AFF1
DAXX UBE2I RNF4 RNF2 PELP1 SINHCAF RUVBL1 RUVBL2 TAF1B CBY1 CPSF7 CPSF6 CPSF4 CPSF3 CPSF2 CPSF1 MDM2 MTA2 POLR3GL FBXW7 PYM1 KAT8 KAT5 KAT7 ASCC1
KIF20B SENP3 PPP1R8 NAA15 GFI1 HINFP PSIP1 RBM4 ALYREF SIRT1 SIRT6 KDM6A CIITA ACIN1 MED11 MED12 MED13 MED14 MED16 MED17 MED18 HMGA1 APTX APEX1 KMT2B
KMT2A KMT2E LRPPRC PML NCBP2 ABCF1 LRCH4 OGG1 NCOR2 NCOR1 LMO4 WT1 THRAP3 RCHY1 SQSTM1 EPC1 EP400 WTAP MED7 RNF169 ATXN1 RNPS1 TERT DMAP1 FTO
ATXN7L3 SUZ12 SON SUV39H1 ISG20 CXXC1 MAGEA2 THAP7 TRIM16 DDX42 ATXN2L PPARGC1A PPARGC1B IKBKE DYRK1A MTDH EPAS1 PRPF31 CTR9 ELL NPM1 WDR82 E4F1 USP28 SMN2
POLA1 SMN1 MED29 MED21 MED20 MED22 MED24 MED27 PARP2 RBM11 RBM14 RCOR1 STRA13 ELF4 FRG1 SRSF6 SRSF1 SRSF2 SRY LORICRIN SAP18 NHP2 AKAP17A GZF1 ATR
NSMCE2 SNRPC PTEN HINT1 E2F6 U2AF2 TBP RTCA RBBP7 RBBP5 RBBP4 MIER1 MLLT1 MLLT3 PEX2 RPS15 CENPS EIF4A3 FAAP20 MBD1 ZBTB16 TRIM69 INO80C TAF6L MAX
TBL1X SUB1 ANXA11 POLR2E POLR2D POLR2G POLR2F POLR2A POLR2C POLR2B POLR2L POLR2I POLR2H POLR2K POLR2J SIN3A SUMO1 SUMO2 ING4 ING5 ING2 ING3 DEPDC1 ENY2 ICE2
ICE1 CDK2 CDK7 CDK8 CDK9 SUPT3H TOP3A TBL1XR1 RTF1 JAZF1 FANCF SF3A3 CCNT1 CHTOP COP1 RFWD3 MNAT1 SART3 FAAP24 TAF8 MYO6 NELFCD TOPBP1 ALKBH5 THOC1
RECQL5 CHEK2 PPP1CB PPP1CC PPP1CA CREBRF SETX TRIP12 LSG1 FYTTD1 METTL3 HCFC1 ZNF350 SMC5 SMC6 STRN3 DDX3X MYC LSM10 CCND1 TAF13 TAF12 TAF11 TAF10 MAPK7
PAF1 KAT6B KAT6A L3MBTL1 ACTL6A TOP1 PES1 SKIC8 MED26 BLM ZPR1 RPS2 ZMYM2 ASH2L CREBBP TAF9B SF3B1 RLIM CWC22 JADE3 JADE2 JADE1 SHQ1 NOC3L ZNF224
BAGE3 SATB1 PIP5K1A PHF12 UBN1 AK6 HAT1 USP7 FBL CKS1B NR1D1 NR1D2 RAD9B RAD9A CALM2 CALM3 CALM1 HOXA11 TDG DDIT3 KDM1A PSMB9 PSMB8 PSMB7 PSMB6
PSMB5 PSMB4 PSMB3 PSMB2 PSMB1 NACC2 BEX1 PPP3CA PPP3CB H2BC26 PCNA CCNA2 CCNA1 RSRC1 XRCC1 XRCC5 XRCC4 OPTN HES1 ELP2 TFAP4 FOXF1 RNGTT NOTCH4 NOTCH1
NOTCH2 NOTCH3 SNRPD3 SNRPD2 SNRPD1 EHMT1 EHMT2 SSRP1 ANAPC1 ANAPC2 ANAPC5 ANAPC4 ANAPC7 PSMD14 PSMD11 PSMD10 PSMD13 PSMD12 RFC2 THRB THRA TAF4B INTS11 FMR1 YBX1
NCOA2 NCOA1 ERF IPMK PGR UBA52 FANCI HNRNPA3 HNRNPA0 HNRNPA1 TYMS UBA2 JARID2 IP6K2 IP6K1 NR5A2 NR5A1 NR6A1 TSPYL2 NUDC INTS12 INTS10 BASP1 PPIH PPIG
RRM2 RRM1 SRSF11 SRSF12 RAN HNRNPL SNRNP200 MAML2 MAML3 MAML1 TEAD3 TEAD2 TEAD1 TEAD4 MAPKAPK5 MAPKAPK3 MAPKAPK2 DROSHA XBP1 FOXM1 UBTF CDCA5 RSF1 HDGF NCAPH2
MAD2L2 EGR1 MLIP PRDM9 WAPL NFKB1 NFKB2 ADARB1 NFATC1 NFATC2 SRRT ALKBH2 ALKBH3 SNW1 CDKN2AIP CLSPN FOS ZNF143 MAGOH NUP153 MAPK3 MAPK1 MAPK8 MAPK9 STAT5B
STAT5A ANP32A PRIM1 PRIM2 HCLS1 PHF8 PHF6 SNAPC3 SNAPC2 SNAPC1 SNAPC5 VHL RFC5 RFC4 RFC1 CBX8 CBX6 CBX5 CBX2 CBX1 ERCC8 ERCC1 ERCC4 ERCC5 ZFPM2
NIPBL ARPP19 HNRNPU HNRNPM HNRNPC HNRNPD H4C3 H4C2 H4C1 H4C6 H4C5 H4C4 H4C12 H4C11 H4C9 H4C8 H4C13 CTBP1 CTBP2 GTF3C1 GTF3C6 GTF3C5 GTF3C4 RPS6KB2 XAB2
POLR3K PRM1 PRM2 CAMK2D CAMK2G CAMK2A CAMK2B PTF1A PRKDC RARA RARB MCM8 CCAR1 ZFPM1 SUPT16H NUP214 DGCR8 AHR TADA2B NR2C2AP KNL1 NUDT16 FHL2 RAD51C RAD51B
DNA2 TP53BP1 DDB2 BMAL1 PSMD8 PSMD5 PSMD4 PSMD7 PSMD6 PSMD1 PSMD3 PSMD2 YEATS2 HDAC4 HDAC7 CDT1 POLD4 CEBPB RARG POLE3 RGS14 HIF3A RNF111 DHX9 NUP98
XPC SMAD9 SMAD5 SMAD7 SMAD1 SMAD2 TCEA1 RBMXL1 SUPT20H AKIRIN2 PRKACB GTF2F1 GTF2F2 H3-3B H3-3A MYF5 MYF6 GFI1B MYOD1 FOXH1 STAT6 RPA4 RPA3 PHC1 PHC3
PHC2 H2AX NCAPG2 UBE2D2 UBE2D3 UBE2D1 NUFIP1 DFFA DFFB WDHD1 LMNB1 ACD CLP1 NGFR FUS SMARCE1 RORC RORB RORA KPNA7 KPNA5 KPNA4 KPNA3 KPNA2 KPNA1
LIG4 LIG1 LIG3 PSMA3 ELANE SNRPB2 FOXO1 PRPF8 PRPF4 TRIM28 GTF3A MAPK14 MAPK10 MAPK11 MAPK12 ESCO1 PSMB10 SKP2 SKP1 TFIP11 H3C2 H3C3 H3C1 H3C7 H3C8
H3C4 H3C6 H3C12 H3C10 H3C11 TXNL4A FBLL1 NRBP1 RAD21 NR2E1 NR2E3 NOP58 ETS2 ETS1 JUN REV1 NPAS2 SNRNP40 UBB UBC MED31 H3-4 DUT PARP1 TFDP2
TFDP1 MIS18A PTBP1 RFC3 ANKRD1 RCC1 IPPK PTPN2 PSMA2 PSMA1 PSMA7 PSMA4 PSMA5 FOXO3 FOXO4 CCNC CCNO CDC25C CDC25B CDC25A A1CF POT1 PIAS1 HMGB2 HMGB1
DBF4B SAE1 RBM8A TTF2 TTF1 POU5F1 MRGBP CDC27 CDC26 CDC20 LIN54 LIN52 PPP1R12A PPP1R12B NEDD4L BANF1 EGLN3 EGLN2 FAAP100 GTF2A1 GTF2A2 CSTF1 CSTF3 RBX1 JMJD1C
HNRNPUL1 TXN POLE POLB PSMD9 POLI POLH CDC23 CTDSP2 NEUROD1 STAG2 STAG1 HMGA2 HAX1 UPF3B XPO5 MED6 SMARCB1 MAFK MAFF MAFG SMC4 PABPN1 POLR1A POLR1B
POLR1D POLE2 NR2F6 NR2F1 NOCT TPR SUGP1 MAP3K7 KMT5A RRM2B MASTL POLE4 SNRNP70 NUMA1 CENPO CENPN CENPK CENPI CENPH CENPU CENPQ DHX38 CABIN1 NR4A2 NR4A3
NR4A1 TENM2 TENM1 RXRG RXRA RXRB RAD52 RAD50 INTS3 INTS2 INTS1 INTS7 INTS6 INTS5 INTS4 INTS9 INTS8 MAP2K3 MAP2K6 PSMF1 CSNK2A1 SP1 XPA HMG20B CREB1
MYO16 SMAD4 DR1 TERF2 TERF1 CHD3 CHD5 CHD9 PRDM16 MPG MCPH1 BRF2 PRKAA2 ITGB3BP DDX23 SPEN NMNAT1 H2BC18 H2BC21 MGMT CDKN1B CDKN1A GMNN ENSA BRCA1
BRCA2 KIF23 SMURF1 SMURF2 PLK1 POLQ ZBTB32 SMC1A EFTUD2 DBF4 CCNE2 CCNE1 WWTR1 GLIS2 SREBF2 SREBF1 RPS6KA1 RPS6KA2 RPS6KA3 RPS6KA5 RPS6KA6 PPP2R3B TJP2 CTDP1 H4C16
KIF20A ATF4 ATF6 ATF1 ATF3 ATF2 SENP5 SENP2 SENP1 CD2BP2 PMF1 GCKR NAA16 UBE2C UBE2T H2BC5 H2BC6 H2BC7 H2BC8 H2BC1 H2BC3 H2BC4 H2BC13 H2BC14 H2BC15
H2BC17 H2BC9 H2BC10 H2BC11 H2BC12 H3C13 H3C14 H3C15 REL RBM5 RBMX MRE11 VRK1 NR2C2 NR2C1 FBXO5 TAL1 YWHAZ KDM6B TNFSF13 TNFSF12 CTNNB1 KHSRP FANCD2 EP300
MED10 MED15 ESRRA ESRRB NCBP1 ZNF45 LIN37 CDC45 CDC40 MEF2C MEF2A PQBP1 SLBP HIF1A PRKAB2 PAX4 PAX8 NRBF2 LMO2 ATPAF2 PSMC1 PSMC2 PSMC3 PSMC4 PSMC5
PSMC6 MCM7 MCM6 MCM5 MCM4 MCM2 PKMYT1 VDR SART1 ZBTB42 ATXN3 SNRPA1 USF1 CCNB2 CCNB1 TCF7L2 CASP6 CASP7 CASP3 AKT1 SMARCD3 SOX17 HES5 HES6 KPNB1
SLU7 LSM2 SMUG1 FABP1 PPP1R9B SCMH1 RBPJ NUP50 NUP54 TRIM33 JUNB PPARG PPARD PPARA DDB1 H4C15 H4C14 N4BP1 H1-0 ASF1A PALB2 PPP3R1 BNIP3 TERF2IP ESRRG
POLA2 NR1H4 NR1H2 MED25 MUTYH GRHL1 NR3C2 NR3C1 RBM19 RRN3 SOX2 CRTC1 NR1H3 RAD23B CAMK4 MCM10 SIX1 MYBL2 PSMA6 SRSF5 SRSF4 SRSF7 SRSF3 SRSF9 SF3B3
NTRK1 HNF4G HNF4A WEE1 DNAJC8 ATM ERBB4 CDC16 SNRPN SNRPB SNRPA SNRPF SNRPG SNRPE PRKAG2 ELAVL1 E2F5 E2F4 E2F3 E2F2 E2F1 SNORA25 U2AF1 GTF3C3 GTF3C2
RBBP8 PPP2R5D NKX2-2 NKX2-1 CDC6 CDC7 TINF2 TLE3 TLE2 TLE1 TLE4 MBD4 MBD3 IRF3 IRF2 IRF1 IRF7 IRF9 ZBTB17 NRF1 PARK7 UTP20 SMARCA2 SMARCA5 CUL1
CUL2 SP140 NR1I3 NR1I2 SIN3B ZNF638 CDK1 CDK4 PRKCA PRKCD KAT14 MORF4L2 CENPA CENPP ARID4A SPRTN LEF1 IVNS1ABP BMI1 ADAR SF3A1 SF3A2 ARNT CCNT2 APOBEC1
PLCB1 ESR2 ESR1 TBX5 BDP1 HNRNPA2B1 PCBP2 PCBP1 LZTS1 AR MYOG RNMT DDX11L8 STK24 PSME2 PSME3 PSME1 MIS18BP1 CDKN2A TATDN2 NFATC3 POLD1 POLD2 POLD3 ID1
ORC6 ORC4 ORC5 ORC2 ORC3 ORC1 NR0B2 NR0B1 NLK ELOA ELOB ELOC PPM1A CHEK1 GINS2 GINS1 GINS4 VPS72 POLR1G RING1 DDX11 GTF2E1 GTF2E2 SFPQ PDPK1
NCAPD3 SMC3 SMC2 UBE2E1 MCM3 POU2F1 SIVA1 MBIP ANAPC11 ANAPC10 LSM11 GATA6 GATA4 GATA5 GATA2 GATA3 GATA1 RPS27A TAF1C TAF1A CLOCK CARM1 HJURP PPP2R2A NTHL1
GCK PAPOLA GTF2B DHFR ATRIP HUS1 SF3B5 SF3B4 SF3B2 ESCO2 HEYL DUSP4 DUSP7 DUSP6 DUSP3 RBL1 RBL2 HEY2 HEY1 SUMO3 PDS5A PDS5B RAD17 LDB1 LIN9
SNU13 YAP1 SUDS3 MDC1 NHLH2 USP1 TGIF2 TGIF1 STAT3 STAT2 STAT1 FZR1 CAVIN1 HAND2 ZCCHC12 RFX3 CIB1 TCF4 TCF7 RPS19BP1 TCF7L1 TP73 NKX2-5 RANGRF HOXA10
ZNF830 HOXB13 MEIS1 RBPJL LHX3 ZNF496 YWHAB TBX2 ZNF335 ZEB1 GTF2A1L NFATC4 NRIP1 HELT KANSL1L NANOG CREG1 TAF7L SRA1 KLF4 RCOR2 SALL1 ABT1 ARNT2 SMAD6
BRD4 TFAP2D PLA2G4C ONECUT3 MTOR RIOX2 CREM POU3F2 POU3F1 PUS1 NPAS4 TFDP3 EIF3L MED12L HOXD12 SS18L1 TCF12 ASCL3 NOLC1 MED9 PITX1 EYA3 MAFB SNAI3 DEAF1
ARID5A ZNF768 HAND1 SURF6 ETV3 PBX2 PBX3 PBX1 LBX1 C1D RNF6 HIPK3 HIPK1 YY1 PCGF2 HMGN5 CRX BMAL2 MTA1 ATF5 BSX MED19 SKOR1 EPC2 TBX15
PDLIM1 RYBP DACH1 FIP1L1 GNL3 E2F7 AJUBA ECSIT MED28 NUCLEOLIN PKNOX1 MED13L E2F8 ZZZ3 TOLLIP CDX2 MBD2 ITFG2 MSX1 MSX2 RERE DMBX1 RUNX2 GSC GLI2
GLI3 BARX2 ITPR3 WBP11 HNF1B POU2F3 TAF1L HR SEM1 CCNL1 MTF2 CARF LDB2 TPT1 SATB2 PHF19 ALX1 ALX4 BCL11A PROP1
